Compound: 2-(ALPHA-NAPHTHOYL)ETHYLTRIMETHYLAMMONIUM IODIDE
Species: Homo sapiens
Database: DGIdb

Targets (6):
- GMNN (geminin DNA replication inhibitor): DTC
- NPSR1 (neuropeptide S receptor 1): DTC
- MPHOSPH8 (M-phase phosphoprotein 8): DTC
- ALDH1A1 (aldehyde dehydrogenase 1 family member A1): DTC
- HPGD (15-hydroxyprostaglandin dehydrogenase): DTC
- EHMT2 (euchromatic histone lysine methyltransferase 2): DTC
